Organism: Homo sapiens
Source: Human Phenotype Ontology gene annotations

Genes with this phenotype in their diseases (1):
- CPN1 (carboxypeptidase N subunit 1): carboxypeptidase N deficiency (OMIM:212070, 1/1)

Phenotype: Decreased circulating carboxypeptidase N activity
Activity of the enzyme Carboxypeptidase N (arginine carboxypeptidase, EC 3.4.17.3) in the blood circulation below the lower limit of normal.
Identifier: HP:6000560
Parent terms: is a Abnormal circulating enzyme concentration or activity
